# negative regulation of mRNA metabolic process

Organism: Canis lupus familiaris
Source: Gene Ontology annotations
Aspect: biological process
Evidence codes: IEA electronic annotation

Any process that stops, prevents or reduces the frequency, rate or extent of mRNA metabolic process.

Genes annotated directly (1):
- PTBP1 (polypyrimidine tract binding protein 1): involved in, IEA

Further genes annotated to more specific terms (57):
- C1QBP (complement C1q binding protein)
- TENT4B (terminal nucleotidyltransferase 4B)
- CSDE1 (cold shock domain containing E1)
- IGF2BP1 (insulin like growth factor 2 mRNA binding protein 1)
- E2F1 (E2F transcription factor 1)
- TENT5D (terminal nucleotidyltransferase 5D)
- ANGEL2 (angel homolog 2)
- DAZL (deleted in azoospermia like)
- NRDE2 (NRDE-2, necessary for RNA interference, domain containing)
- RBM20 (RNA binding motif protein 20)
- QKI (QKI, KH domain containing RNA binding)
- LARP1B (La ribonucleoprotein 1B)
- VIP (vasoactive intestinal peptide)
- DHX9 (DExH-box helicase 9)
- ZFP36 (ZFP36 ring finger protein)
- EIF4ENIF1 (eukaryotic translation initiation factor 4E nuclear import factor 1)
- MYD88 (MYD88 innate immune signal transduction adaptor)
- TENT5C (terminal nucleotidyltransferase 5C)
- TENT5B (terminal nucleotidyltransferase 5B)
- LARP1 (La ribonucleoprotein 1, translational regulator)
- TENT5A (terminal nucleotidyltransferase 5A)
- SRSF6 (serine and arginine rich splicing factor 6)
- GDNF (glial cell derived neurotrophic factor)
- METTL14 (methyltransferase 14, N6-adenosine-methyltransferase non-catalytic subunit)
- SYNCRIP (synaptotagmin binding cytoplasmic RNA interacting protein)
- TRAF2 (TNF receptor associated factor 2)
- ELAVL4 (ELAV like RNA binding protein 4)
- HNRNPD (heterogeneous nuclear ribonucleoprotein D)
- SRSF10 (serine and arginine rich splicing factor 10)
- ADARB2 (adenosine deaminase RNA specific B2 (inactive))
- FBLL1 (fibrillarin like rRNA 2'-O-methyltransferase 1)
- SRSF9 (serine and arginine rich splicing factor 9)
- TENT4A (terminal nucleotidyltransferase 4A)
- U2AF2 (U2 small nuclear RNA auxiliary factor 2)
- THRAP3 (thyroid hormone receptor associated protein 3)
- TRAF3IP2 (TRAF3 interacting protein 2)
- SRSF7 (serine and arginine rich splicing factor 7)
- DND1 (DND microRNA-mediated repression inhibitor 1)
- BOLL (boule homolog, RNA binding protein)
- DHX34 (DExH-box helicase 34)
- NOCT (nocturnin)
- TOB1 (transducer of ERBB2, 1)
- ELAVL1 (ELAV like RNA binding protein 1)
- IGF2BP3 (insulin like growth factor 2 mRNA binding protein 3)
- LRPPRC (leucine rich pentatricopeptide repeat containing)
- SRSF4 (serine and arginine rich splicing factor 4)
- TRAF5 (TNF receptor associated factor 5)
- MEIOC (meiosis specific with coiled-coil domain)
- RBM47 (RNA binding motif protein 47)
- PCBP4 (poly(rC) binding protein 4)
- PKP1 (plakophilin 1)
- IKBKE (inhibitor of nuclear factor kappa B kinase subunit epsilon)
- PRRC2A (proline rich coiled-coil 2A)
- HNRNPAB (heterogeneous nuclear ribonucleoprotein A/B)
- LOC480466 (ELAV-like protein 1)
- AXIN2 (axin 2)
- RBM24 (RNA binding motif protein 24)

Identifier: GO:1903312
Synonyms: down regulation of mRNA metabolic process; down regulation of mRNA metabolism; down-regulation of mRNA metabolic process; down-regulation of mRNA metabolism; downregulation of mRNA metabolic process; downregulation of mRNA metabolism
Parent terms: is a negative regulation of RNA metabolic process; is a regulation of mRNA metabolic process
Regulates: negatively regulates mRNA metabolic process
Child terms with annotated genes: negative regulation of mRNA processing (10); negative regulation of mRNA modification (1); negative regulation of mRNA catabolic process (48)
